Organism: Homo sapiens
Source: miRecords validated targets

Validated targets (1):
- POLR3D (RNA polymerase III subunit D): PMID 18852463

microRNA: has-miR-320
